# Rafiq syndrome

Organism: Xenopus tropicalis
Source: Alliance of Genome Resources disease annotations
Evidence codes: IEA electronic annotation

An autosomal recessive intellectual developmental disorder that is characterized by variably impaired intellectual and motor development, a characteristic facial dysmorphism, truncal obesity, and hypotonia and that has material basis in homozygous mutation in the MAN1B1 gene on chromosome 9q34.

Associated genes (1):
- man1b1 (mannosidase, alpha, class 1B, member 1): implicated via orthology, IEA based on MAN1B1 (Hsa)

Identifier: DOID:0081097
Synonyms: CDG2U; MAN1B1-CDG; MAN1B1-RELATED CONDITION; MAN1B1-RELATED DISORDER; Mental Retardation, Autosomal Recessive 15; MRT15
Parent terms: is a autosomal recessive intellectual developmental disorder
